# MP:0011320 abnormal glomerular capillary morphology

Organism: Mus musculus
Source: Enrichr library MGI Mammalian Phenotype 2017
Set type: genes associated with a phenotype

Genes (21):
Vegfa Lmx1b Actn4 Fras1 Rrm2b INS Col4a3 Mark2 Nfe2l2 Fas Asb4 Crim1 Clu Arhgdia Bcam Bdkrb2 Mgp Lama5 Wt1 Col4a5 Nphs2
